Kinase: NPR2 (natriuretic peptide receptor 2)
Organism: Homo sapiens
Source: KEA3, prePPI library
Content: binding partners predicted by PrePPI

Interacting proteins (160):
PCSK5, ULK2, CDK2, GNAI1, ADRB2, NPR2, PHKG1, HTR2B, FGFR3, TAOK2, YWHAZ, LYN, RARG, EGFR, TPM1, NAB2, MAP3K6, ACAP1, ABL1, NRK, ADCY1, CDK10, SPEG, MAP2K1, ESRRA,
ROR1, DAPK2, ILK, ACAP2, CDC37, ESR1, NPR3, NOS3, FGR, PKDCC, AEBP1, PRKACA, MAP4K1, FGFR1, KDM6B, ADCY9, GNAO1, PRKG2, GNAL, ADCY3, GRM8, GABBR1, GUCA1B, ENG, PTK2B,
DDR2, GUCY2C, AGAP1, ADCY6, GNAI2, NPR1, BLK, MYLK, ADRA1B, GUCY1B2, BMPR2, GIT2, PRKCA, BMPR1A, RUNX1T1, TRIO, STAT3, IRAK1, HCK, CTNNB1, VDR, NTRK2, ITGA1, PDE11A, AKT1,
BMPR1B, MMP14, ROCK2, GUCY1A2, GSK3B, CDK5R2, CDC42BPA, PHKG2, CCNB1, TESK1, LCK, YWHAE, AIPL1, MAPK8, GUCY1A1, GRK5, GRK2, PDE5A, GNB3, GNA11, PPARA, GNAI3, ADCY5, NPPA, BMP1,
NHERF4, SRC, GNAS, HSP90AB1, ANKRD11, COL1A2, ADCY7, GNAZ, PLS3, RORA, THRA, GNAQ, PDGFRA, HTR2C, NPPC, TNNI3K, HDAC4, DMPK, WNK1, GUCY2F, TGFBR1, YES1, MARK2, GRB2, AR,
ACVR2B, AQP1, NPPB, PRKD1, NOTCH1, RCAN1, PDE1B, CCNA2, PDGFRB, ASAP1, BRCA1, ADCY4, ACVRL1, ADCY8, TNKS, ACVR2A, CDH11, GRM2, TBCK, ADCY10, MOV10, ADCY2, NTRK1, TGFBR2, FYN,
FLNA, GRM3, CDK5R1, GUCY1B1, GUCY2D, ADNP, GRM7, KALRN, ITGA4, PPARG
